GO term: arachidonate transport
Species: Homo sapiens
Database: Gene Ontology annotations
Description: The directed movement of an arachidonate into, out of or within a cell, or between cells, by means of some agent such as a transporter or pore.
Identifier: GO:1903963
Synonyms: arachidonic acid transport
Parent terms: is a long-chain fatty acid transport; is a icosanoid transport
Child terms with annotated genes: arachidonate secretion (22)
Aspect: biological process
Evidence codes: IEA electronic annotation

Complexes and other annotated entities (1):
- S100A9 complex: involved in, IEA

Further genes annotated to more specific terms (22):
PLA2G1B, PLA2G4A, DRD3, PLA2G12B, PROCA1, OC90, DRD2, PLA2G2C, PLA2G5, PLA2G10, PLA2G3, PLA2G2E, PNPLA8, NMUR2, PLA2G2D, PLA2G12A, PLA2G2A, ACE, PLA2G2F, NMB, DRD4, BDKRB2
